spermatogenic failure 58
Rattus norvegicus, Alliance of Genome Resources disease annotations

A spermatogenic failure characterized by multiple morphologic abnormalities of the flagella and immotile or severely reduced progressive motility of sperm that has material basis in homozygous or compound heterozygous mutation in the IFT74 gene on chromosome 9p21.2.

Identifier: DOID:0112352
Synonyms: MMAF; MULTIPLE MORPHOLOGICAL ANOMALIES OF SPERM FLAGELLA; SPGF58
Parent terms: is a autosomal recessive disease; is a spermatogenic failure
Evidence codes: IEA electronic annotation

Associated genes (1):
- Ift74 (intraflagellar transport 74): implicated via orthology, IEA based on IFT74 (Hsa)
